Disease: sarcoidosis
Species: Danio rerio
Database: Alliance of Genome Resources disease annotations
Description: A hypersensitivity reaction type IV disease characterized by the growth of collections of inflammatory cells (granulomas) in multiple organs.
Identifier: DOID:11335
Synonyms: Besnier Boeck disease; Besnier Boeck Schaumann Syndrome; Boeck's Disease; Boeck's Sarcoid; Boeck Disease; Boeck Sarcoid
Parent terms: is a lymphoproliferative syndrome; is a hypersensitivity reaction type IV disease
Child terms with annotated genes: uveoparotid fever (5); pulmonary sarcoidosis (68); Early-Onset Sarcoidosis (1)
Evidence codes: IEA electronic annotation

Associated genes (41):
- ace (angiotensin I converting enzyme (peptidyl-dipeptidase A) 1): implicated via orthology, IEA based on ACE (Hsa)
- agtr1a (angiotensin II receptor, type 1a): implicated via orthology, IEA based on AGTR1 (Hsa)
- agtr1b (angiotensin II receptor, type 1b): implicated via orthology, IEA based on AGTR1 (Hsa)
- ccr11.1 (chemokine (C-C motif) receptor 11.1): implicated via orthology, IEA based on CCR2 (Hsa), CCR5 (Hsa)
- ccr2 (C-C motif chemokine receptor 2): implicated via orthology, IEA based on CCR2 (Hsa), CCR5 (Hsa)
- cd28 (CD28 molecule): implicated via orthology, IEA based on CTLA4 (Hsa)
- cdkn1a (cyclin dependent kinase inhibitor 1A): marker via orthology, IEA based on CDKN1A (Hsa)
- cfh (complement factor H): implicated via orthology, IEA based on CFH (Hsa)
- cfhl1 (complement factor H like 1): implicated via orthology, IEA based on CFH (Hsa)
- cfhl2 (complement factor H like 2): implicated via orthology, IEA based on CFH (Hsa)
- chia.1 (chitinase, acidic.1): marker via orthology, IEA based on CHIT1 (Hsa)
- chia.2 (chitinase, acidic.2): marker via orthology, IEA based on CHIT1 (Hsa)
- chia.3 (chitinase, acidic.3): marker via orthology, IEA based on CHIT1 (Hsa)
- chia.4 (chitinase, acidic.4): marker via orthology, IEA based on CHIT1 (Hsa)
- chia.5 (chitinase, acidic.5): marker via orthology, IEA based on CHIT1 (Hsa)
- ctss1 (cathepsin S, ortholog 1): marker via orthology, IEA based on CTSS (Hsa)
- ctss2.1 (cathepsin S, ortholog2, tandem duplicate 1): marker via orthology, IEA based on CTSS (Hsa)
- ctss2.2 (cathepsin S, ortholog 2, tandem duplicate 2): marker via orthology, IEA based on CTSS (Hsa)
- ctssl (cathepsin S, like): marker via orthology, IEA based on CTSS (Hsa)
- gzm3.2 (granzyme 3, tandem duplicate 2): implicated via orthology, IEA based on CMA1 (Hsa)
- hp (haptoglobin): marker via orthology, IEA based on HP (Hsa)
- ifnphi2 (interferon phi 2): implicated via orthology, IEA based on IFNA17 (Hsa)
- ifnphi3 (interferon phi 3): implicated via orthology, IEA based on IFNA17 (Hsa)
- il23r (interleukin 23 receptor): implicated via orthology, IEA based on IL23R (Hsa)
- mbl2 (mannose binding lectin 2): marker via orthology, IEA based on SFTPD (Hsa)
- mhc1uba (major histocompatibility complex class I UBA): implicated via orthology, IEA based on HLA-B (Hsa)
- mhc1uma (major histocompatibility complex class I UMA): implicated via orthology, IEA based on HLA-B (Hsa)
- mhc1zba (major histocompatibility complex class I ZBA): implicated via orthology, IEA based on HLA-B (Hsa)
- mhc1zca (major histocompatibility complex class I ZCA): implicated via orthology, IEA based on HLA-B (Hsa)
- mhc1zda (major histocompatibility complex class I ZDA): implicated via orthology, IEA based on HLA-B (Hsa)
- mhc1zea (major histocompatibility complex class I ZEA): implicated via orthology, IEA based on HLA-B (Hsa)
- mhc1zfa (major histocompatibility complex class I ZFA): implicated via orthology, IEA based on HLA-B (Hsa)
- mhc1zja (major histocompatibility complex class I ZJA): implicated via orthology, IEA based on HLA-B (Hsa)
- mhc2d8.45b1 (major histocompatibility complex class II d8.45b1): implicated via orthology, IEA based on HLA-DQB1 (Hsa), HLA-DRB1 (Hsa)
- mhc2dab (major histocompatibility complex class II DAB gene): implicated via orthology, IEA based on HLA-DQB1 (Hsa), HLA-DRB1 (Hsa)
- mhc2dbb (major histocompatibility complex class II DBB gene): implicated via orthology, IEA based on HLA-DQB1 (Hsa), HLA-DRB1 (Hsa)
- mhc2dcb (major histocompatibility complex class II DCB gene): implicated via orthology, IEA based on HLA-DQB1 (Hsa), HLA-DRB1 (Hsa)
- mhc2dgb (major histocompatibility complex class II DGB gene): implicated via orthology, IEA based on HLA-DQB1 (Hsa), HLA-DRB1 (Hsa)
- ptgs2a (prostaglandin-endoperoxide synthase 2a): implicated via orthology, IEA based on PTGS2 (Hsa) | marker via orthology, IEA based on PTGS2 (Hsa)
- ptgs2b (prostaglandin-endoperoxide synthase 2b): implicated via orthology, IEA based on PTGS2 (Hsa) | marker via orthology, IEA based on PTGS2 (Hsa)
- slc11a2 (solute carrier family 11 member 2): implicated via orthology, IEA based on SLC11A1 (Hsa)

Further genes annotated to more specific terms (61):
ada, apcs, bdnf, c3a.1, c3a.2, c3a.3, c3a.4, c3a.6, c3b.1, c3b.2, ccl19a.1, ccl19a.2, ccl19b, ccl35.1, ccl35.2, ccr7, cftr, crp3, crp4, crp5, crp6, crp7, cxcl11.1, cxcl11.3, cxcl11.4,
cxcl11.5, cxcl11.6, cxcl11.7, cxcl11.8, cxcr3.1, cxcr3.2, cxcr3.3, cyba, egr1, gbgt1l1, gbgt1l9, gc, hmox1a, hmox1b, il15, il1fma, lta, ngfa, ngfb, nod2, nos2a, nos2b, nr3c1, ntf3, ntrk1,
si:ch211-226m16.2, tgfb1a, tgfb1b, tlr2, tnca, tncb, tnfa, tnfb, tnfrsf1b, vip, vipb
